# solid lens vesicle (part 2 of 2)

Organism: Danio rerio
Source: Alliance of Genome Resources curated wild-type expression
Aspect: zebrafish anatomy

Portion of tissue that gives rise to the lens. The lens of the zebrafish forms by delamination of lens placodal cells and not through invagination. This results in a solid spherical mass as opposed to a hollow lens vesicle. Detachment of the solid lens vesicle of zebrafish at 24-26 hpf is accomplished in part by apoptosis, similar to mammals.

Genes expressed here, continued:
- ackr3b: (Segmentation:20-25 somites, RNA in situ); (Segmentation:26+ somites, RNA in situ); 1 more
- selenot1a: (Pharyngula:Prim-5, RNA in situ); (Segmentation:26+ somites, RNA in situ); 1 more
- tdrd7b: (Segmentation:20-25 somites, RNA in situ); (Segmentation:26+ somites, RNA in situ); 1 more
- khdrbs1b: (Pharyngula:Prim-5, RNA in situ); (Segmentation:26+ somites, RNA in situ); 1 more
- golga7ba: (Segmentation:26+ somites, RNA in situ); (Segmentation:20-25 somites, RNA in situ); 1 more
- fignl1: (Pharyngula:Prim-5, RNA in situ) PMID:33069857
- atp5if1b: (Segmentation:26+ somites, RNA in situ); (Pharyngula:Prim-5, RNA in situ); 1 more
- mdh1ab: (Segmentation:20-25 somites, RNA in situ); (Segmentation:26+ somites, RNA in situ); 1 more
- sema4c: (Segmentation:26+ somites, RNA in situ); (Segmentation:20-25 somites, RNA in situ); 1 more
- cfl2: (Pharyngula:Prim-5, RNA in situ); (Segmentation:20-25 somites, RNA in situ); 1 more
- srsf5a: (Pharyngula:Prim-5, RNA in situ) PMID:28934490
- hm13: (Segmentation:20-25 somites, RNA in situ); (Segmentation:26+ somites, RNA in situ); 1 more
- cbsb: (Segmentation:26+ somites, RNA in situ); (Segmentation:20-25 somites, RNA in situ); 1 more
- hmox1b: (Segmentation:20-25 somites, RNA in situ); (Pharyngula:Prim-5, RNA in situ); 1 more
- copg2: (Segmentation:20-25 somites, RNA in situ); (Pharyngula:Prim-5, RNA in situ); 1 more
- atp1a1a.2: (Pharyngula:Prim-5, RNA in situ); (Segmentation:26+ somites, RNA in situ); 1 more
- pum3: (Pharyngula:Prim-5, RNA in situ); (Segmentation:20-25 somites, RNA in situ); 1 more
- jag1a: (Segmentation:26+ somites, RNA in situ); (Pharyngula:Prim-5, RNA in situ) PMID:15830385; 2 more
- endou2: (Segmentation:20-25 somites, RNA in situ); (Segmentation:26+ somites, RNA in situ); 1 more
- rbp5: (Segmentation:26+ somites, RNA in situ); (Segmentation:20-25 somites, RNA in situ); 1 more
- sipa1l2b (signal-induced proliferation-associated 1like 2, genome duplicate b): (Segmentation:26+ somites, RNA in situ); (Pharyngula:Prim-5, RNA in situ); 1 more
- arhgap17a: (Segmentation:20-25 somites, RNA in situ); (Segmentation:26+ somites, RNA in situ); 1 more
- hsf4: (Pharyngula:Prim-5, RNA in situ) PMID:23507146
- akt2l: (Segmentation:26+ somites, RNA in situ); (Pharyngula:Prim-5, RNA in situ); 1 more
- b3gnt5a: (Pharyngula:Prim-5, RNA in situ) PMID:18089288
- cryba1l2: (Segmentation:26+ somites, RNA in situ); (Pharyngula:Prim-5, RNA in situ); 1 more
- appa: (Pharyngula:Prim-5, RNA in situ) PMID:11862463
- elmo3: (Segmentation:20-25 somites, RNA in situ); (Segmentation:26+ somites, RNA in situ); 1 more
- pawr: (Pharyngula:Prim-5, RNA in situ); (Segmentation:26+ somites, RNA in situ); 1 more
- mmp11b: (Pharyngula:Prim-5, immunohistochemistry) PMID:31816958
- col27a1a: (Pharyngula:Prim-5, RNA in situ); (Segmentation:20-25 somites, RNA in situ); 1 more
- kars1: (Segmentation:20-25 somites, RNA in situ); (Segmentation:26+ somites, RNA in situ); 1 more
- ggt1a: (Pharyngula:Prim-5, RNA in situ); (Segmentation:20-25 somites, RNA in situ); 1 more
- col4a3: (Pharyngula:Prim-5, RNA in situ) PMID:31034836
- shdb: (Segmentation:26+ somites, RNA in situ); (Pharyngula:Prim-5, RNA in situ); 1 more
- fam43a: (Segmentation:26+ somites, RNA in situ); (Segmentation:20-25 somites, RNA in situ); 1 more
- sall4: (Segmentation:26+ somites, RNA in situ); (Pharyngula:Prim-5, RNA in situ); 1 more
- vcana: (Segmentation:26+ somites, RNA in situ); (Segmentation:20-25 somites, RNA in situ); 2 more
- flrt2: (Segmentation:26+ somites, RNA in situ); (Pharyngula:Prim-5, RNA in situ) PMID:37259881; 2 more
- hopx: (Pharyngula:Prim-5, RNA in situ); (Segmentation:26+ somites, RNA in situ); 1 more
- hspbp1: (Pharyngula:Prim-5, RNA in situ)
- hey1: (Pharyngula:Prim-5, RNA in situ)
- tfe3a (transcription factor binding to IGHM enhancer 3a): (Pharyngula:Prim-5, RNA in situ); (Segmentation:26+ somites, RNA in situ); 2 more
- cers2a: (Pharyngula:Prim-5, RNA in situ) PMID:23203913
- im:7155004: (Segmentation:20-25 somites, RNA in situ); (Pharyngula:Prim-5, RNA in situ); 1 more
- ndufb4 (NADH:ubiquinone oxidoreductase subunit B4): (Pharyngula:Prim-5, RNA in situ); (Segmentation:26+ somites, RNA in situ); 1 more
- sema6cb: (Pharyngula:Prim-5, RNA in situ) PMID:21094219
- qsox1: (Segmentation:20-25 somites, RNA in situ); (Segmentation:26+ somites, RNA in situ); 1 more
- hax1: (Segmentation:26+ somites, RNA in situ); (Pharyngula:Prim-5, RNA in situ); 1 more
- rhov: (Segmentation:20-25 somites, RNA in situ); (Pharyngula:Prim-5, RNA in situ); 1 more
- dlx3b: (Pharyngula:Prim-5, RNA in situ) PMID:20146251
- tfe3b: (Pharyngula:Prim-5, RNA in situ) PMID:21932325
- bmper: (Pharyngula:Prim-5, RNA in situ) PMID:16439480
- mpz: (Pharyngula:Prim-5, RNA in situ); (Segmentation:20-25 somites, RNA in situ); 1 more
- gje1a: (Pharyngula:Prim-5, RNA in situ) PMID:22052681; (Pharyngula:Prim-5, RNA in situ) PMID:19545559; 2 more
- usp9: (Pharyngula:Prim-5, RNA in situ) PMID:18041927
- adipor2: (Pharyngula:Prim-5, RNA in situ) PMID:18489000
- hk2: (Pharyngula:Prim-5, RNA in situ); (Segmentation:26+ somites, RNA in situ); 1 more
- sb:cb149: (Segmentation:20-25 somites, RNA in situ); (Segmentation:26+ somites, RNA in situ); 1 more
- flot1b: (Segmentation:26+ somites, RNA in situ); (Segmentation:20-25 somites, RNA in situ); 1 more
- rtknb: (Segmentation:26+ somites, RNA in situ); (Pharyngula:Prim-5, RNA in situ); 1 more
- kctd15a: (Pharyngula:Prim-5, RNA in situ) PMID:22348293
- fbn3: (Segmentation:20-25 somites, RNA in situ) PMID:18816837
- tecrb: (Pharyngula:Prim-5, RNA in situ); (Segmentation:26+ somites, RNA in situ); 1 more
- bfsp2: (Pharyngula:Prim-5, RNA in situ) PMID:37369320; (Pharyngula:Prim-5, RNA in situ); 2 more
- nectin1a: (Pharyngula:Prim-5, RNA in situ) PMID:19097185
- zdhhc8b: (Segmentation:26+ somites, RNA in situ); (Pharyngula:Prim-5, RNA in situ); 1 more
- linc-bin2a: (Pharyngula:Prim-5, RNA in situ) PMID:22196729
- rnpep (arginyl aminopeptidase (aminopeptidase B)): (Segmentation:20-25 somites, RNA in situ); (Segmentation:26+ somites, RNA in situ); 1 more
- col4a4: (Pharyngula:Prim-5, RNA in situ) PMID:31034836
- hsd3b7: (Segmentation:26+ somites, RNA in situ); (Segmentation:20-25 somites, RNA in situ); 1 more
- slc25a12: (Segmentation:20-25 somites, RNA in situ); (Pharyngula:Prim-5, RNA in situ); 1 more
- lgmn: (Pharyngula:Prim-5, RNA in situ); (Segmentation:20-25 somites, RNA in situ); 1 more
- lamb1a: (Pharyngula:Prim-5, RNA in situ) PMID:17525174
- nhsl1a: (Segmentation:20-25 somites, RNA in situ); (Pharyngula:Prim-5, RNA in situ); 2 more
- foxd7: (Pharyngula:Prim-5, RNA in situ) PMID:31917260
- dkk1b: (Pharyngula:Prim-5, RNA in situ) PMID:10625541; (Pharyngula:Prim-5, RNA in situ) PMID:21889616
- cdkn1bb: (Segmentation:20-25 somites, RNA in situ); (Pharyngula:Prim-5, RNA in situ); 1 more
- scinla: (Segmentation:20-25 somites, RNA in situ); (Segmentation:26+ somites, RNA in situ); 2 more
- fgfr2: (Pharyngula:Prim-5, RNA in situ) PMID:23850987; (Pharyngula:Prim-5, RNA in situ); 4 more
- mafa: (Pharyngula:Prim-5, RNA in situ) PMID:18089288
- fmnl2b: (Pharyngula:Prim-5, RNA in situ) PMID:23072729
- prox2: (Pharyngula:Prim-5, RNA in situ) PMID:19035352
- lamc1: (Pharyngula:Prim-5, RNA in situ) PMID:17525174
- etv5a: (Segmentation:26+ somites, RNA in situ); (Segmentation:20-25 somites, RNA in situ); 1 more
- pdgfra: (Pharyngula:Prim-5, RNA in situ) PMID:18327772; (Pharyngula:Prim-5, RNA in situ) PMID:30684501
- dpm3: (Pharyngula:Prim-5, RNA in situ) PMID:27291147
- cited4b: (Pharyngula:Prim-5, RNA in situ); (Segmentation:20-25 somites, RNA in situ); 1 more
- vcla: (Segmentation:20-25 somites, RNA in situ); (Segmentation:26+ somites, RNA in situ); 1 more
- pcna: (Segmentation:26+ somites, RNA in situ); (Pharyngula:Prim-5, RNA in situ); 1 more
- adka: (Pharyngula:Prim-5, RNA in situ); (Segmentation:20-25 somites, RNA in situ); 1 more
- selenoj: (Pharyngula:Prim-5, RNA in situ) PMID:16260744; (Segmentation:20-25 somites, RNA in situ) PMID:16260744
- jupa (junction plakoglobin a): (Segmentation:20-25 somites, RNA in situ); (Pharyngula:Prim-5, RNA in situ); 1 more
- cep70: (Pharyngula:Prim-5, immunohistochemistry) PMID:19254375
- cryba4: (Pharyngula:Prim-5, RNA in situ) PMID:32555736; (Pharyngula:Prim-5, RNA in situ); 2 more
- bcas2: (Pharyngula:Prim-5, RNA in situ); (Segmentation:26+ somites, RNA in situ); 1 more
- lim2.1: (Segmentation:26+ somites, RNA in situ); (Segmentation:20-25 somites, RNA in situ); 1 more
- hmx1: (Pharyngula:Prim-5, RNA in situ) PMID:23068565; (Pharyngula:Prim-5, RNA in situ) PMID:24945320
- slc52a3-2b: (Segmentation:26+ somites, RNA in situ); (Segmentation:20-25 somites, RNA in situ); 1 more
- mipb: (Segmentation:26+ somites, RNA in situ) PMID:20671274
- grapa (GRB2 related adaptor protein a): (Segmentation:26+ somites, RNA in situ); (Segmentation:20-25 somites, RNA in situ); 1 more
- kdelr2a: (Segmentation:20-25 somites, RNA in situ); (Segmentation:26+ somites, RNA in situ); 1 more
- me2: (Segmentation:20-25 somites, RNA in situ); (Segmentation:26+ somites, RNA in situ); 1 more
- phb2b: (Pharyngula:Prim-5, RNA in situ); (Segmentation:20-25 somites, RNA in situ); 1 more
- calm2b: (Segmentation:20-25 somites, RNA in situ); (Segmentation:26+ somites, RNA in situ); 1 more
- hspb8: (Pharyngula:Prim-25, RNA in situ) PMID:18161059; (Pharyngula:Prim-5, RNA in situ) PMID:18161059; 2 more
- scube3: (Pharyngula:Prim-5, RNA in situ) PMID:22609552
- rorab: (Pharyngula:Prim-5, RNA in situ) PMID:17374568
- pitx3: (Segmentation:26+ somites, RNA in situ); (Segmentation:20-25 somites, RNA in situ); 15 more
- trmt61a: (Segmentation:26+ somites, RNA in situ); (Segmentation:20-25 somites, RNA in situ); 1 more
- hs6st1b: (Pharyngula:Prim-5, RNA in situ) PMID:17075883
- glula: (Segmentation:26+ somites, RNA in situ); (Pharyngula:Prim-5, RNA in situ); 1 more
- casp6a: (Pharyngula:Prim-5, RNA in situ) PMID:29791492
- gclm: (Pharyngula:Prim-5, RNA in situ)
- gja1b: (Segmentation:20-25 somites, RNA in situ) PMID:28556369; (Pharyngula:Prim-5, RNA in situ) PMID:15895415
- fgf19: (Pharyngula:Prim-5, RNA in situ) PMID:16256099; (Pharyngula:Prim-5, RNA in situ) PMID:18089288; 2 more
- vdac2: (Pharyngula:Prim-5, RNA in situ)
- col12a1a: (Pharyngula:Prim-5, immunohistochemistry) PMID:18983916
- pcbd1: (Pharyngula:Prim-5, RNA in situ); (Segmentation:26+ somites, RNA in situ); 1 more
- hmox1a (heme oxygenase 1a): (Segmentation:20-25 somites, RNA in situ); (Pharyngula:Prim-5, RNA in situ); 1 more
- eif4eb: (Segmentation:26+ somites, RNA in situ); (Segmentation:20-25 somites, RNA in situ); 1 more
- mllt3 (MLLT3 super elongation complex subunit): (Pharyngula:Prim-5, RNA in situ) PMID:35429189; (Pharyngula:Prim-5, RNA in situ); 2 more
- lim2.4: (Pharyngula:Prim-5, RNA in situ); (Segmentation:26+ somites, RNA in situ); 1 more
- tgfb2: (Pharyngula:Prim-5, RNA in situ); (Segmentation:26+ somites, RNA in situ) PMID:32555736
- vasna: (Pharyngula:Prim-5, RNA in situ) PMID:16125671
- unc119a1: (Pharyngula:Prim-5, RNA in situ) PMID:31055152
- foxe3: (Pharyngula:Prim-5, RNA in situ) PMID:18327772; (Pharyngula:Prim-5, RNA in situ) PMID:16963235; 5 more
- ap2m1a: (Segmentation:26+ somites, RNA in situ); (Segmentation:20-25 somites, RNA in situ); 1 more
- fat1a: (Pharyngula:Prim-5, RNA in situ) PMID:15749076
- aplnra: (Pharyngula:Prim-5, RNA in situ) PMID:17085078
- hadhaa: (Segmentation:26+ somites, RNA in situ); (Segmentation:20-25 somites, RNA in situ); 1 more
- pax6b: (Pharyngula:Prim-5, RNA in situ) PMID:25692557
- ogdha: (Segmentation:26+ somites, RNA in situ); (Segmentation:20-25 somites, RNA in situ); 1 more
- ofcc1: (Pharyngula:Prim-5, RNA in situ) PMID:25963169; (Segmentation:20-25 somites, RNA in situ) PMID:25963169
- gata3: (Segmentation:26+ somites, RNA in situ); (Pharyngula:Prim-5, RNA in situ); 1 more
- l1cama: (Segmentation:26+ somites, RNA in situ); (Segmentation:20-25 somites, RNA in situ); 1 more
- trpm2: (Pharyngula:Prim-5, RNA in situ) PMID:23908157
- nedd1: (Pharyngula:Prim-5, RNA in situ) PMID:20150915
- nop14: (Pharyngula:Prim-5, RNA in situ); (Segmentation:26+ somites, RNA in situ); 1 more
- gss: (Pharyngula:Prim-5, RNA in situ); (Segmentation:26+ somites, RNA in situ); 1 more
- casz1: (Pharyngula:Prim-5, RNA in situ); (Segmentation:20-25 somites, RNA in situ); 1 more
- cryaa (crystallin, alpha A): (Pharyngula:High-pec, RNA in situ) PMID:18161059; (Pharyngula:Prim-25, RNA in situ) PMID:18161059; 4 more
- hao2: (Segmentation:20-25 somites, RNA in situ); (Pharyngula:Prim-5, RNA in situ); 1 more
- capn3a (calpain 3a, (p94)): (Segmentation:20-25 somites, RNA in situ); (Pharyngula:Prim-5, RNA in situ); 1 more
- ptprk: (Pharyngula:Prim-5, RNA in situ); (Segmentation:20-25 somites, RNA in situ); 1 more
- ccdc80: (Segmentation:20-25 somites, RNA in situ); (Pharyngula:Prim-5, RNA in situ); 1 more
- ccng1 (cyclin G1): (Pharyngula:Prim-5, RNA in situ) PMID:19158429
- zgc:100829: (Segmentation:26+ somites, RNA in situ); (Segmentation:20-25 somites, RNA in situ); 1 more
- fgfr1b: (Pharyngula:Prim-5, RNA in situ) PMID:19733072
- acot11a: (Segmentation:26+ somites, RNA in situ); (Pharyngula:Prim-5, RNA in situ); 1 more
- csnk1a1: (Pharyngula:Prim-5, RNA in situ) PMID:18064361
- arl4ca: (Segmentation:20-25 somites, RNA in situ); (Pharyngula:Prim-5, RNA in situ); 1 more
- tfeb: (Pharyngula:Prim-5, RNA in situ) PMID:21932325
- akt1: (Pharyngula:Prim-5, RNA in situ) PMID:23342113
- cers2b: (Pharyngula:Prim-5, RNA in situ) PMID:23203913
- atp2b1a: (Segmentation:26+ somites, RNA in situ); (Segmentation:20-25 somites, RNA in situ); 1 more
- sox11b: (Pharyngula:Prim-5, RNA in situ) PMID:25010521
- lsr: (Segmentation:26+ somites, RNA in situ); (Segmentation:20-25 somites, RNA in situ); 1 more
- cox17: (Segmentation:26+ somites, RNA in situ); (Segmentation:20-25 somites, RNA in situ); 1 more
- wdr36: (Pharyngula:Prim-5, RNA in situ) PMID:18469340
- wnt11: (Segmentation:20-25 somites, RNA in situ); (Pharyngula:Prim-5, RNA in situ); 1 more
- im:7160415: (Segmentation:26+ somites, RNA in situ); (Segmentation:20-25 somites, RNA in situ); 1 more
- pcdh19: (Pharyngula:Prim-5, RNA in situ) PMID:19757381
- nr6a1b: (Pharyngula:Prim-5, RNA in situ) PMID:40610405
- pls1: (Pharyngula:Prim-5, RNA in situ); (Segmentation:26+ somites, RNA in situ); 1 more
- cdkn1ca: (Pharyngula:Prim-5, RNA in situ) PMID:21147088
- cib1: (Pharyngula:Prim-5, RNA in situ); (Segmentation:20-25 somites, RNA in situ); 1 more
- s100a10b: (Segmentation:26+ somites, RNA in situ); (Pharyngula:Prim-5, RNA in situ); 1 more
- anxa11b: (Pharyngula:Prim-5, RNA in situ); (Segmentation:20-25 somites, RNA in situ); 1 more
- hs6st3b: (Pharyngula:Prim-5, RNA in situ) PMID:17075883
- trpm7: (Pharyngula:Prim-5, RNA in situ); (Pharyngula:Prim-5, RNA in situ) PMID:23908157; 2 more
- lamp2: (Segmentation:20-25 somites, RNA in situ); (Pharyngula:Prim-5, RNA in situ); 1 more
- clec19a: (Pharyngula:Prim-5, RNA in situ); (Segmentation:26+ somites, RNA in situ); 1 more
- atp1a1a.1 (ATPase Na+/K+ transporting subunit alpha 1a, tandem duplicate 1): (Pharyngula:Prim-5, RNA in situ); (Segmentation:26+ somites, RNA in situ); 1 more
- sox21b (SRY-box transcription factor 21b): (Segmentation:20-25 somites, RNA in situ) PMID:22387845; (Pharyngula:Prim-5, RNA in situ) PMID:21492149
- efnb2a: (Pharyngula:Prim-5, RNA in situ) PMID:19545559; (Pharyngula:Prim-5, RNA in situ); 3 more
- ezrb: (Segmentation:26+ somites, RNA in situ); (Segmentation:20-25 somites, RNA in situ); 1 more
- csad: (Pharyngula:Prim-5, RNA in situ) PMID:22907836
- atoh8: (Segmentation:26+ somites, RNA in situ) PMID:34120256
- dpm2 (dolichyl-phosphate mannosyltransferase subunit 2, regulatory): (Pharyngula:Prim-5, RNA in situ) PMID:27291147
- hand2: (Pharyngula:Prim-5, RNA in situ); (Segmentation:20-25 somites, RNA in situ); 1 more
- palm1a: (Segmentation:26+ somites, RNA in situ); (Pharyngula:Prim-5, RNA in situ); 1 more
- hexa (hexosaminidase subunit alpha): (Segmentation:26+ somites, RNA in situ); (Segmentation:20-25 somites, RNA in situ); 1 more
- fign: (Pharyngula:Prim-5, RNA in situ) PMID:33069857
- nav2b: (Segmentation:26+ somites, RNA in situ); (Segmentation:20-25 somites, RNA in situ); 1 more
- ywhaba: (Pharyngula:Prim-5, RNA in situ) PMID:17127101
- polr3gla: (Segmentation:20-25 somites, RNA in situ); (Pharyngula:Prim-5, RNA in situ); 1 more
- ivd: (Segmentation:26+ somites, RNA in situ); (Segmentation:20-25 somites, RNA in situ); 1 more
- evla: (Segmentation:26+ somites, RNA in situ); (Segmentation:20-25 somites, RNA in situ); 1 more
- xirp1: (Segmentation:26+ somites, RNA in situ); (Pharyngula:Prim-5, RNA in situ); 1 more
- csnk1g2a: (Pharyngula:Prim-5, RNA in situ) PMID:18064361
- gadd45bb: (Pharyngula:Prim-5, RNA in situ) PMID:15623554
- pgd: (Segmentation:20-25 somites, RNA in situ); (Pharyngula:Prim-5, RNA in situ); 1 more
- impdh2: (Pharyngula:Prim-5, RNA in situ); (Segmentation:20-25 somites, RNA in situ); 1 more
- cryba2a: (Segmentation:26+ somites, RNA in situ) PMID:23508780; (Pharyngula:Prim-5, RNA in situ) PMID:19545559
- mettl9: (Pharyngula:Prim-5, RNA in situ)
- mpripa (myosin phosphatase Rho interacting protein a): (Segmentation:20-25 somites, RNA in situ); (Segmentation:26+ somites, RNA in situ); 1 more
- lama5 (laminin subunit alpha 5): (Segmentation:20-25 somites, RNA in situ); (Segmentation:26+ somites, RNA in situ); 1 more
- mipa: (Pharyngula:Prim-5, RNA in situ) PMID:21698120; (Segmentation:26+ somites, RNA in situ) PMID:20671274
- ivns1abpa: (Pharyngula:Prim-5, RNA in situ); (Segmentation:26+ somites, RNA in situ); 1 more
- prox1a: (Segmentation:26+ somites, RNA in situ); (Pharyngula:Prim-5, immunohistochemistry) PMID:9767161; 5 more
- wdr83: (Segmentation:20-25 somites, RNA in situ); (Pharyngula:Prim-5, RNA in situ); 1 more
- scube1: (Pharyngula:Prim-5, RNA in situ) PMID:22609552
- stk35: (Segmentation:26+ somites, RNA in situ); (Pharyngula:Prim-5, RNA in situ); 1 more
- elmo1: (Segmentation:26+ somites, RNA in situ); (Segmentation:20-25 somites, RNA in situ); 1 more
- bcam: (Pharyngula:Prim-5, RNA in situ); (Segmentation:26+ somites, RNA in situ); 1 more
- sb:cb215: (Pharyngula:Prim-5, RNA in situ); (Segmentation:26+ somites, RNA in situ); 1 more
- cdh2: (Pharyngula:Prim-5, immunohistochemistry) PMID:12020083
- im:6901549: (Segmentation:26+ somites, RNA in situ); (Pharyngula:Prim-5, RNA in situ); 1 more
- sfrp2: (Pharyngula:Prim-5, RNA in situ) PMID:24457098
- ppdpfa: (Pharyngula:Prim-5, RNA in situ); (Segmentation:26+ somites, RNA in situ); 1 more
- crybb1: (Segmentation:26+ somites, RNA in situ); (Pharyngula:Prim-5, RNA in situ) PMID:18089288; 3 more
- hs6st1a: (Pharyngula:Prim-5, RNA in situ) PMID:17075883
- il17rd: (Pharyngula:Prim-5, RNA in situ); (Segmentation:26+ somites, RNA in situ); 1 more
- col4a5 (collagen type IV alpha 5 chain): (Pharyngula:Prim-5, RNA in situ) PMID:31034836
- tnnc1b: (Pharyngula:Prim-5, RNA in situ) PMID:16888327
- midn: (Segmentation:20-25 somites, RNA in situ); (Pharyngula:Prim-5, RNA in situ); 1 more
- pth2: (Pharyngula:Prim-5, RNA in situ) PMID:21880859
- slc38a2: (Segmentation:20-25 somites, RNA in situ); (Segmentation:26+ somites, RNA in situ); 1 more
- her8a: (Pharyngula:Prim-5, RNA in situ) PMID:21541299
- tgfb3: (Segmentation:20-25 somites, RNA in situ) PMID:20406684; (Segmentation:20-25 somites, RNA in situ) PMID:15739231; 10 more
- higd1a (HIG1 hypoxia inducible domain family, member 1A): (Segmentation:26+ somites, RNA in situ); (Pharyngula:Prim-5, RNA in situ); 1 more
- ddt: (Pharyngula:Prim-5, RNA in situ) PMID:22210003
- bmp5 (bone morphogenetic protein 5): (Pharyngula:Prim-5, RNA in situ) PMID:27790787; (Pharyngula:Prim-5, RNA in situ); 2 more
- sox21a: (Pharyngula:Prim-5, RNA in situ) PMID:10370117
- sucla2: (Segmentation:26+ somites, RNA in situ); (Pharyngula:Prim-5, RNA in situ); 1 more
- pla2g7: (Pharyngula:Prim-5, RNA in situ); (Segmentation:26+ somites, RNA in situ); 1 more
- pdlim4: (Pharyngula:Prim-5, RNA in situ) PMID:17045553
- gadd45aa (growth arrest and DNA damage inducible alpha a): (Segmentation:20-25 somites, RNA in situ); (Pharyngula:Prim-5, RNA in situ); 1 more

Identifier: ZFA:0001679
Synonyms:  immature lens; lens mass; lens vesicle
Parent terms: is a anatomical entity; is a portion of tissue; part of immature eye
